Gene set: alpha-amino acid catabolic process
Species: Homo sapiens
Database: Harmonizome dataset GO Biological Process Annotations 2025
Description: The chemical reactions and pathways resulting in the breakdown of an alpha-amino acid. (Gene Ontology, GO_1901606)
Link: http://amigo.geneontology.org/amigo/term/GO:1901606
Set type: biological process
Association: gene-biological process associations from curated gene annotations
Measurement: association by literature curation

Genes (23):
- LOC102724560 (cystathionine beta-synthase like)
- AASS (aminoadipate-semialdehyde synthase)
- DDO (D-aspartate oxidase)
- THNSL2 (threonine synthase like 2)
- MTRR (5-methyltetrahydrofolate-homocysteine methyltransferase reductase)
- GOT2 (glutamic-oxaloacetic transaminase 2)
- ALDH4A1 (aldehyde dehydrogenase 4 family member A1)
- SOAT1 (sterol O-acyltransferase 1)
- HOGA1 (4-hydroxy-2-oxoglutarate aldolase 1)
- PRODH (proline dehydrogenase 1)
- OTC (ornithine transcarbamylase)
- HSD17B10 (hydroxysteroid 17-beta dehydrogenase 10)
- ALDH6A1 (aldehyde dehydrogenase 6 family member A1)
- HYKK (hydroxylysine kinase)
- BLMH (bleomycin hydrolase)
- HIBADH (3-hydroxyisobutyrate dehydrogenase)
- SARDH (sarcosine dehydrogenase)
- PIPOX (pipecolic acid and sarcosine oxidase)
- CRYM (crystallin mu)
- HIBCH (3-hydroxyisobutyryl-CoA hydrolase)
- SLC25A21 (solute carrier family 25 member 21)
- ACADSB (acyl-CoA dehydrogenase short/branched chain)
- DAO (D-amino acid oxidase)
